Transcription factor: ZMAT1 (zinc finger matrin-type 1)
Species: Homo sapiens
Database: ChEA3 tissue library, urinary
Content: genes co-expressed with the factor in samples of this tissue

Co-expressed genes (300):
CCDC198, SLC2A11, ZFP3, IFT88, DPY19L2, SULT1C2, WSB1, RIC3, ECHDC2, KCNJ16, ZNF10, MPHOSPH8, COL4A3, CLCN5, MTMR10, ZNF135, TMEM213, CTDSPL, GPRASP1, SCIN, CLMN, GOLGA8N, SPATA13, RBPMS, IQCK,
CALCOCO1, PAX8, NPNT, HNF1B, RNPC3, CCDC191, ARHGAP24, EPM2AIP1, AMY2B, DNALI1, RBM6, NRIP2, ARSD, CLIC5, FAXDC2, RIMBP2, AHSA2P, NAPEPLD, TFCP2L1, CTSO, GPRC5B, ACACB, LEPROT, ZNF83, EMCN,
BBS1, TTC14, PLEKHH2, SPOCK2, SLC25A30, MT-CYB, STX7, RSRP1, ZNF334, SPEF2, ADD3, THSD7A, MST1L, VAMP2, PNISR, BCL2, SELENOP, MYEF2, TBC1D1, RCOR3, AK3, BCAM, NHLRC3, HIPK2, KIF12,
GTF2IRD2B, CA12, GOLGA8B, COL4A4, TMEM245, CGNL1, ESRRG, RGL3, AKAP9, TMEM178A, SH3BGRL, SLC25A27, GLG1, CXCL12, SEMA6D, GTF2IP1, MT-ND1, NPM1P25, WDR19, PIK3C2G, CYP4V2, DYNC2I1, AIF1L, NEBL, ITM2B,
MT-ND2, SECISBP2L, ARID4A, NEDD4L, TRIM44, CFAP43, TSC1, NME5, PARD3B, CFAP91, MTERF2, LHFPL3, HGSNAT, VAV3, MT-ND4L, FZD4, TMEM52B, TTC17, ASPA, SLCO4C1, KLHL3, SLC26A7, KCNJ1, C5, PCMTD2,
TMEM72, DAB2, PLA2R1, SLC25A29, TSC22D1, CRY2, KANSL1L, NPIPB5, NINL, ST6GAL1, KBTBD11, ACP3, COBLL1, NPY6RP, UGT8, ANKRD12, ACCS, LMBRD1, ZSCAN18, ZNF44, SRSF5, MTURN, NPHS2, SNX29, GRB14,
NDUFA5, RCBTB2, TRPM3, CHKB, MAGI1, LRRK2, ENPEP, CLK4, BRD10, RNF150, EZH1, TMX4, TMEM106A, TSPOAP1, FGFR2, TFEC, TNS2, ATP6V0A4, ARHGEF3, ZNF827, SYNE1, EPOR, LENG8, EFHD1, MOB1B,
SOX6, PCNX4, HOXB3, ACVR1B, RP11-231C14.4, ZNF84, PPARA, ENAM, DGLUCY, SETBP1, RCAN2, PILRB, ENOSF1, CFAP70, UPF3A, DNASE1, N4BP2L1, DCAF5, CLDN19, ZBED3, LRRIQ1, BBS2, MAGI2, KCNC3, ARMH4,
CADPS2, PTGER3, CFAP221, KNG1, SCNN1A, MAGOH2P, FGF9, PAPPA2, HIP1R, UTP14C, NFASC, CC2D2A, TMEM220, DNAAF9, ACSS3, ZNF618, KRT8P28, ARHGAP4, LYRM9, MITF, LGR4, POGZ, PLEKHA5, MYO15B, HDAC6,
RPS24P17, CDH16, CCNI, SGK2, CLK1, GABBR1, CLDN10, PRKD1, EMX2, BOD1L1, GOLGA2P5, RP11-459D22.1, WDR72, ZNF248, HYDIN, RP11-407N17.3, ARNT2, RNF180, ARHGAP6, CPT1A, UGT3A1, ANK3, TMEM232, MST1, MT-ND6,
BDH2, GINM1, RABL2A, RERG, AF186192.5, PHYHIPL, LRRC19, ZNF542P, PKHD1, SIM1, AP000347.2, APBB3, TIA1, NRBP2, BLNK, NAIP, PTPN3, MT-ATP6, NPY1R, POLI, TXNIP, RBM47, CDK10, ZDHHC6, CAPZA3,
PCDHB4, TSPAN12, LUC7L, BKGD, ANKRD10, LTBP3, PAX2, ARHGEF28, CPAMD8, RERE, PLPP5, SYNPO, TTC39B, RP11-735A19.3, SALL1, TMEM198B, RRAGB, TDRP, OR2C1, SUCNR1, BORCS7, NDFIP1, PTPRO, RSF1, CTD-2619J13.1
